Organism: Homo sapiens
Source: miEAA, GO Annotations indirect mature

microRNAs (255):
hsa-miR-3689c, hsa-miR-6894-5p, hsa-miR-6127, hsa-miR-4728-5p, hsa-miR-4655-5p, hsa-let-7g-5p, hsa-miR-4739, hsa-miR-7106-5p, hsa-miR-378c, hsa-miR-4516, hsa-miR-3928-3p, hsa-miR-6783-5p, hsa-miR-92b-3p, hsa-miR-142-5p, hsa-miR-6770-5p, hsa-miR-2355-3p, hsa-miR-6797-5p, hsa-miR-6826-3p, hsa-miR-485-5p, hsa-miR-6778-3p, hsa-miR-4437, hsa-miR-3614-3p, hsa-miR-454-3p, hsa-miR-6884-5p, hsa-miR-6847-5p,
hsa-miR-5590-5p, hsa-miR-622, hsa-miR-614, hsa-miR-3153, hsa-miR-1249-5p, hsa-miR-3661, hsa-miR-761, hsa-miR-30b-3p, hsa-miR-6788-5p, hsa-miR-149-3p, hsa-miR-4291, hsa-miR-4692, hsa-miR-324-3p, hsa-miR-7162-3p, hsa-miR-152-3p, hsa-miR-3202, hsa-miR-128-3p, hsa-miR-6735-5p, hsa-miR-130b-3p, hsa-miR-142-3p, hsa-miR-6859-5p, hsa-miR-185-5p, hsa-miR-2355-5p, hsa-miR-4644, hsa-miR-766-5p,
hsa-miR-561-5p, hsa-miR-6796-3p, hsa-miR-765, hsa-miR-299-3p, hsa-miR-7843-5p, hsa-miR-148a-3p, hsa-miR-4510, hsa-let-7c-5p, hsa-miR-378f, hsa-miR-1304-3p, hsa-miR-6739-5p, hsa-miR-3074-5p, hsa-miR-7156-3p, hsa-miR-6890-3p, hsa-miR-6779-5p, hsa-miR-19b-3p, hsa-miR-6754-5p, hsa-miR-219b-3p, hsa-miR-32-5p, hsa-miR-6795-5p, hsa-miR-4307, hsa-miR-5010-5p, hsa-miR-26b-5p, hsa-miR-422a, hsa-miR-6785-5p,
hsa-miR-1266-3p, hsa-miR-659-3p, hsa-miR-6837-5p, hsa-miR-214-3p, hsa-miR-16-5p, hsa-miR-4707-5p, hsa-miR-378a-3p, hsa-miR-124-3p, hsa-miR-6780a-5p, hsa-miR-6887-5p, hsa-miR-155-5p, hsa-miR-6883-5p, hsa-let-7d-5p, hsa-miR-6825-5p, hsa-miR-509-5p, hsa-miR-877-3p, hsa-let-7a-5p, hsa-miR-4697-3p, hsa-miR-9-5p, hsa-miR-4434, hsa-miR-7152-5p, hsa-miR-890, hsa-miR-3689a-3p, hsa-miR-4477a, hsa-miR-6879-5p,
hsa-miR-143-3p, hsa-miR-6887-3p, hsa-miR-4458, hsa-miR-4418, hsa-miR-6133, hsa-miR-4270, hsa-miR-4659b-3p, hsa-miR-6763-3p, hsa-miR-7154-3p, hsa-miR-1207-5p, hsa-miR-3154, hsa-miR-934, hsa-miR-378i, hsa-miR-223-3p, hsa-miR-3125, hsa-miR-370-3p, hsa-miR-509-3-5p, hsa-let-7e-5p, hsa-miR-7977, hsa-miR-676-3p, hsa-miR-6878-5p, hsa-miR-4500, hsa-miR-1184, hsa-miR-6516-5p, hsa-miR-3173-3p,
hsa-miR-1-3p, hsa-miR-30a-5p, hsa-miR-6793-5p, hsa-miR-6130, hsa-let-7f-5p, hsa-miR-3689b-3p, hsa-miR-5590-3p, hsa-miR-6721-5p, hsa-miR-887-5p, hsa-miR-665, hsa-miR-15b-5p, hsa-miR-6743-3p, hsa-miR-3618, hsa-miR-6881-5p, hsa-miR-3666, hsa-miR-483-5p, hsa-miR-6893-3p, hsa-miR-4798-5p, hsa-miR-4306, hsa-miR-6507-3p, hsa-miR-940, hsa-miR-92a-3p, hsa-miR-4258, hsa-miR-5703, hsa-miR-3929,
hsa-let-7i-5p, hsa-miR-29b-2-5p, hsa-miR-30c-1-3p, hsa-miR-539-5p, hsa-miR-3120-5p, hsa-miR-98-5p, hsa-miR-6893-5p, hsa-miR-4779, hsa-miR-6759-5p, hsa-miR-4267, hsa-miR-922, hsa-miR-6817-5p, hsa-miR-195-5p, hsa-miR-7-5p, hsa-miR-4685-5p, hsa-miR-4756-5p, hsa-miR-302f, hsa-miR-3916, hsa-miR-4793-3p, hsa-miR-15a-5p, hsa-miR-6847-3p, hsa-miR-1321, hsa-miR-6875-3p, hsa-miR-3124-5p, hsa-miR-4763-3p,
hsa-miR-6088, hsa-miR-1251-3p, hsa-miR-6808-5p, hsa-miR-1243, hsa-miR-6835-5p, hsa-miR-4769-3p, hsa-miR-583, hsa-miR-2467-3p, hsa-miR-30c-2-3p, hsa-miR-516b-5p, hsa-miR-4770, hsa-miR-301a-3p, hsa-miR-5580-5p, hsa-miR-376a-3p, hsa-miR-6748-5p, hsa-miR-4478, hsa-miR-6830-5p, hsa-miR-4519, hsa-miR-7160-5p, hsa-miR-148b-3p, hsa-miR-4632-5p, hsa-miR-4436b-3p, hsa-miR-19a-3p, hsa-miR-100-5p, hsa-miR-6882-3p,
hsa-miR-378d, hsa-miR-4295, hsa-miR-4784, hsa-miR-508-3p, hsa-miR-3619-5p, hsa-miR-328-3p, hsa-miR-3654, hsa-miR-3150b-3p, hsa-miR-6731-5p, hsa-miR-5589-3p, hsa-miR-631, hsa-miR-1273h-5p, hsa-miR-4707-3p, hsa-miR-3130-3p, hsa-miR-378e, hsa-miR-202-3p, hsa-let-7b-5p, hsa-miR-455-3p, hsa-miR-4525, hsa-miR-6841-3p, hsa-miR-378h, hsa-miR-4714-5p, hsa-miR-16-1-3p, hsa-miR-378b, hsa-miR-5681a,
hsa-miR-198, hsa-miR-3915, hsa-miR-8085, hsa-miR-6760-5p, hsa-miR-4742-5p, hsa-miR-192-3p, hsa-miR-4441, hsa-miR-301b-3p, hsa-miR-6891-5p, hsa-miR-6733-5p, hsa-miR-139-3p, hsa-miR-6888-3p, hsa-miR-744-5p, hsa-miR-7113-5p, hsa-miR-4328, hsa-miR-4659a-3p, hsa-miR-5587-3p, hsa-miR-6129, hsa-miR-6888-5p, hsa-miR-130a-3p, hsa-miR-6799-5p, hsa-miR-26a-5p, hsa-miR-518c-5p, hsa-miR-7109-5p, hsa-miR-4476,
hsa-miR-6795-3p, hsa-miR-3179, hsa-miR-6876-5p, hsa-miR-93-3p, hsa-miR-4514

microRNA set: phagosome-lysosome fusion (GO:0090385)
